Organism: Homo sapiens
Source: Biocyc, Enrichment Map gene sets

Genes (1):
- ACOD1 (aconitate decarboxylase 1)

Pathway: itaconate biosynthesis I
Identifier: PWY-5750
